Organism: Homo sapiens
Source: miEAA, HMDD precursor

microRNAs (1):
- hsa-mir-17

microRNA set: Carcinoma, Vulvar
